microRNA set: TAZ
Species: Homo sapiens
Database: miEAA, TransmiR Transcription factors precursor

microRNAs (3):
hsa-mir-106b, hsa-mir-25, hsa-mir-93
